Gene list: EIF3F
Species: Homo sapiens
Database: Enrichr library BioPlex 2017
Set type: proteins that physically interact with the named protein or belong to its complex
Resource: http://bioplex.hms.harvard.edu/

Genes (20):
CSTPP1, EIF3A, EIF3B, EIF3C, EIF3CL, EIF3D, EIF3E, EIF3G, EIF3H, EIF3I, EIF3K, EIF3L, EIF3M, EIF4E2, JOSD1, LRRC49, PRRC2B, TIMM29, TPGS1, TUBB3
